# pro-B-lymphocyte

Organism: Homo sapiens
Source: TISSUES (Jensen lab), knowledge channel; confidence from 1 to 5
Aspect: BrendaTissueOBO

B cell differentiation and maturation occurs at the progression from pro-B to pre-B and into the mature B cell stages.

Genes annotated directly: confidence 4, UniProtKB-RC (8):
- RO60 (Ro60, Y RNA binding protein)
- NAIP (NLR family apoptosis inhibitory protein)
- E2F3 (E2F transcription factor 3)
- EPB41L2 (erythrocyte membrane protein band 4.1 like 2)
- SDCBP (syndecan binding protein)
- GTF2H2 (general transcription factor IIH subunit 2)
- CFL1 (cofilin 1)
- CHST15 (carbohydrate sulfotransferase 15)

Identifier: BTO:0003104
Parent terms: is a B-lymphocyte
Child terms with annotated genes: pre-B-lymphocyte (8)
